Organism: Rattus norvegicus
Source: Gene Ontology annotations
Aspect: biological process
Evidence codes: IEA electronic annotation; ISO sequence orthology

Genes annotated directly (2):
- Stx4 (syntaxin 4): involved in, ISO
- F2rl1 (F2R like trypsin receptor 1): involved in, IEA; ISO

GO term: positive regulation of eosinophil degranulation
Any process that activates or increases the frequency, rate or extent of eosinophil degranulation.
Identifier: GO:0043311
Synonyms: positive regulation of eosinophil granule exocytosis; up regulation of eosinophil degranulation; up-regulation of eosinophil degranulation; upregulation of eosinophil degranulation
Parent terms: is a positive regulation of myeloid leukocyte mediated immunity; is a positive regulation of leukocyte degranulation; is a regulation of eosinophil degranulation; is a positive regulation of immune response
Regulates: positively regulates eosinophil degranulation
